microRNA set: HNRNPL
Species: Homo sapiens
Database: miEAA, NPInter precursor

microRNAs (8):
- hsa-mir-181d
- hsa-mir-411
- hsa-mir-32
- hsa-mir-6838
- hsa-mir-181c
- hsa-mir-421
- hsa-mir-222
- hsa-mir-6807
